negative regulation of adenylate cyclase-activating glucose-activated G protein-coupled receptor signaling pathway
Candidozyma auris, Gene Ontology annotations

Any process that stops, prevents, or reduces the frequency, rate or extent of the adenylate cyclase-activating glucose-activated G protein-coupled receptor signaling pathway.

Identifier: GO:0110034
Synonyms: negative regulation of adenylate cyclase-activating glucose-activated G-protein coupled receptor signaling pathway
Parent terms: is a negative regulation of adenylate cyclase-activating G protein-coupled receptor signaling pathway; is a regulation of adenylate cyclase-activating glucose-activated G protein-coupled receptor signaling pathway; is a negative regulation of glucose mediated signaling pathway
Regulates: negatively regulates adenylate cyclase-activating glucose-activated G protein-coupled receptor signaling pathway
Aspect: biological process
Evidence codes: IEA electronic annotation

Genes annotated directly (2):
- B9J08_000729: acts upstream of or within, IEA
- PDE1 (3',5'-cyclic-nucleotide phosphodiesterase PDE1): acts upstream of or within, IEA
